Disease: Other specified cardiac arrhythmias
Species: Homo sapiens
Database: DisGeNET, curated associations
UMLS: C0348626
Class: Disease or Syndrome

Associated genes (11):
- SCN3B (sodium voltage-gated channel beta subunit 3): score 0.50; CLINGEN; 11 papers
- CACNA2D1 (calcium voltage-gated channel auxiliary subunit alpha2delta 1): score 0.30; CLINGEN; 4 papers
- CACNB2 (calcium voltage-gated channel auxiliary subunit beta 2): score 0.30; CLINGEN; 6 papers
- KCND3 (potassium voltage-gated channel subfamily D member 3): score 0.30; CLINGEN; 5 papers
- KCNJ8 (potassium inwardly rectifying channel subfamily J member 8): score 0.30; CLINGEN; 6 papers
- PKP2 (plakophilin 2): score 0.30; CLINGEN; 8 papers
- SCN1B (sodium voltage-gated channel beta subunit 1): score 0.30; CLINGEN; 7 papers
- SCN2B (sodium voltage-gated channel beta subunit 2): score 0.30; CLINGEN; 5 papers
- SCN10A (sodium voltage-gated channel alpha subunit 10): score 0.30; CLINGEN; 8 papers
- HCN4 (hyperpolarization activated cyclic nucleotide gated potassium channel 4): score 0.30; CLINGEN; 4 papers
- GPD1L (glycerol-3-phosphate dehydrogenase 1 like): score 0.30; CLINGEN; 3 papers
